Transcription factor: ZNF275 (zinc finger protein 275)
Species: Homo sapiens
Database: ChEA3 tissue library, innate immunity
Content: genes co-expressed with the factor in samples of this tissue

Co-expressed genes (300):
NCOA6 FAM27E3 RFC1 GAN SETD5 PTAR1 NXPE3 SLC25A36 TBC1D26 ARID2 PHF10 ZBTB37 APPBP2 FAM169A ZNF33B ATP8A2 TTC17 NUDT21 ZNF470 LARGE1 LRRC37BP1 ZNF445 ARHGEF7 BRD10 NBAS
PNISR UBA5 TNRC6A ZNF862 NHLRC2 NF1 KMT2A WDR27 IRF2BP2 SOCS7 NPEPPS ZNF292 CLASP1 MIB1 TMEM67 LRRN2 NPTXR RBM26 NIPBL NKTR NONO NR2C2 SYNGAP1 DDX17 SUN1
PLXNB1 LTBP4 AFF2 TCERG1 PACRGL CSNK2A1 RFX7 TRMT11 ELP1 RBM33 ATL2 HERC2P9 KAT6B CLSTN3 SIN3A NSD3 CNKSR2 NSD2 SLMAP SYNE2 ZKSCAN1 CALN1 PRRC2B STXBP5L HDAC2
UBN2 DAG1 CSNK1E POGZ PM20D2 ZMAT1 PABPC1 CREBZF PCNX4 ARHGAP32 YLPM1 KAT6A SLC35E2B MRTFB UHRF2 CDK6 SEC63 PCMTD2 SRRM1 VSNL1 ATRX KBTBD11 BOD1L1 WASF1 PKD1P6
PCDHA4 ADGRA3 SETD2 WIPF2 AKAP9 ADAM22 PNN MEIS1 CCDC14 CDH20 HNRNPH1 SRSF4 DPY19L3 PTBP2 RPRD1A COPS2 TOMM20 ATXN2 KDM5B TANC1 TBL1XR1 ZNF678 ZNF778 POLR3A CTD-2207O23.12
HP1BP3 TNKS TOP2B TP53BP1 MARCHF6 EIF4ENIF1 DENND5B LARP1 CASC3 ANKRD11 ZNF770 MPPED2 SCUBE2 LMO1 DNAH14 PPM1B MSI2 CEP97 RNPS1P1 PRKD1 PYGO1 HSD11B1L CCDC136 TPR ZNF326
ZC3H13 SMC1A SH3YL1 OBSCN RERE UBXN7 MTA1 ARID1B PRRC2C KIAA1958 IPO9 ZNF644 TAF1 SCAI ZC3H6 SYT16 MBTD1 XKR4 ARHGAP33 GLI3 ZC3H11A ANO8 ZNF605 GATAD2B NKAPD1
EHBP1 TRIM24 SOX12 HECTD4 NPR2 FAXC IDS BBS1 RBBP4 ARHGEF9 UNC119B RSBN1 PTK7 ASS1 SREK1 ZFYVE9 LRP8 MTSS2 DLG5 ABCA8 AGO3 TTBK2 DMTF1 DCAF17 BRWD1
DDX6 ZNRF3 TCF3 HID1 ZMYM4 ZMYM2 ARHGAP35 ZBTB18 TCF12 RCOR3 PHGDH EP400 GJC1 FOXK1 ZNF512 IRX5 RNMT ZSCAN12 ATCAY SMC3 RSF1 IREB2 PHF3 GPRASP3 HERC2
SLC38A1 PSIP1 GAREM2 ZMYM3 ARK2C PPFIA3 HNRNPUL1 APBB1 PRKAA2 ARID1A MBD5 ADNP NR2F2 CCDC82 ATF7IP GPSM2 APBA2 ZBTB12 CLSTN1 ILF3 TIAL1 ZNF229 STXBP1 MINDY2 ARHGEF4
VLDLR KDM3A FYN ZNF260 CHD7 LUC7L3 TNPO2 COL19A1 SMARCC1 BICD1 CACNA1G EIF4G3 PCBP2 SMARCC2 DYNC1LI2 TSPAN5 PREPL SACS TSPAN18 ZNF512B GPT2 USP49 SUCO ZRANB1 LRIG1
SSBP2 SETBP1 SLAIN1 PIP4K2B DRP2 LIG3 PGBD1 PHF14 LRRC58 G3BP2 XPOT SERBP1 ATP2B4 TTLL7 UBE2O TEAD1 PDE4D PDXP AP2B1 SDK1 ZNF532 LUC7L2 RGMA SPTBN1 NUDT3
